defecation (GO:0030421)
Caenorhabditis elegans, WormEnrichr library Coexpression Predicted GO Biological Process 2018

Set type: genes predicted for the term from their co-expression with genes already linked to it

Genes (171):
aat-5, abt-2, abts-3, ace-2, acy-3, acy-4, adt-2, aex-3, atgp-1, B0303.11, bar-1, bug-1, camt-1, catp-7, cca-1, cccp-1, ceh-18, cfi-1, ckr-2, clip-1, cpna-1, cpna-5, cpz-2, daf-5, deb-1,
dgk-1, dlk-1, dop-2, dop-5, dyc-1, dyn-1, eat-6, egl-10, egl-15, egl-19, egl-2, egl-4, egl-44, egl-8, eps-8, exc-5, F21D12.3, F54D1.6, fbl-1, frm-3, fshr-1, fut-8, gap-1, gar-2, gbb-1,
gbb-2, gcy-28, gon-1, gon-2, gpa-7, gpcp-1, grk-2, gtl-1, hda-4, hif-1, ida-1, inx-16, itr-1, jnk-1, jph-1, kcc-2, kin-1, kin-2, kin-29, kin-36, klf-1, let-805, lfe-2, lgc-39, lgc-50,
lin-14, lin-18, lin-2, lin-59, madf-9, mans-2, marc-5, mbl-1, mca-3, mec-1, mef-2, mgl-2, mlk-1, mrp-1, ncr-1, nep-2, nhl-1, nhr-3, nkb-1, nkb-3, nlg-1, npr-28, olrn-1, par-1, pat-12,
pat-2, pck-1, pcp-1, pde-1, pde-4, pde-6, pdfr-1, pept-3, plc-1, pry-1, ptl-1, ptp-3, qui-1, R07E3.1, rbc-1, rbf-1, rig-6, rimb-1, rpm-1, saeg-1, sem-4, slo-1, slo-2, sma-10, sma-5,
sma-9, smp-2, soc-2, syg-1, tat-2, tax-6, tmc-1, tom-1, tpa-1, trak-1, trk-1, tub-2, twk-8, unc-10, unc-103, unc-104, unc-13, unc-14, unc-16, unc-18, unc-2, unc-36, unc-41, unc-43, unc-44,
unc-49, unc-53, unc-58, unc-64, unc-68, unc-7, unc-70, unc-73, unc-79, unc-80, unc-82, unc-83, unc-89, unc-9, vab-10, vab-19, vhp-1, Y47G6A.5, ZC190.4, zfh-2, zoo-1
